Organism: Homo sapiens
Source: Harmonizome dataset HMDB Metabolites of Enzymes
Set type: metabolite
Association: protein-metabolite associations by manual literature curation
Measurement: association by literature curation

Genes (34):
- CEL (carboxyl ester lipase)
- CPT2 (carnitine palmitoyltransferase 2)
- LIPC (lipase C, hepatic type)
- DGAT1 (diacylglycerol O-acyltransferase 1)
- PNLIPRP2 (pancreatic lipase related protein 2 (gene/pseudogene))
- MOGAT2 (monoacylglycerol O-acyltransferase 2)
- PLB1 (phospholipase B1)
- PNLIPRP1 (pancreatic lipase related protein 1)
- PNLIP (pancreatic lipase)
- CETP (cholesteryl ester transfer protein)
- CES1 (carboxylesterase 1)
- LIPE (lipase E, hormone sensitive type)
- CD36 (CD36 molecule (CD36 blood group))
- LIPG (lipase G, endothelial type)
- MTTP (microsomal triglyceride transfer protein)
- APOC3 (apolipoprotein C3)
- CPT1A (carnitine palmitoyltransferase 1A)
- APOA4 (apolipoprotein A4)
- APOA1 (apolipoprotein A1)
- MGLL (monoglyceride lipase)
- CPT1B (carnitine palmitoyltransferase 1B)
- LPL (lipoprotein lipase)
- APOE (apolipoprotein E)
- SLC27A1 (solute carrier family 27 member 1)
- MOGAT3 (monoacylglycerol O-acyltransferase 3)
- LIPF (lipase F, gastric type)
- PNPLA3 (patatin like domain 3, 1-acylglycerol-3-phosphate O-acyltransferase)
- APOA5 (apolipoprotein A5)
- MOGAT1 (monoacylglycerol O-acyltransferase 1)
- LIPA (lipase A, lysosomal acid type)
- P4HB (prolyl 4-hydroxylase subunit beta)
- DGAT2 (diacylglycerol O-acyltransferase 2)
- PNPLA4 (patatin like domain 4, phospholipase and triacylglycerol lipase)
- APOB (apolipoprotein B)

Set: TG(20:4(8Z,11Z,14Z,17Z)/20:1(11Z)/20:5(5Z,8Z,11Z,14Z,17Z))
Link: http://www.hmdb.ca/metabolites/HMDB55592
